# Familial Amyloid Polyneuropathies

Organism: Caenorhabditis elegans
Source: Alliance of Genome Resources disease annotations
Evidence codes: IEA electronic annotation

Inherited disorders of the peripheral nervous system associated with the deposition of AMYLOID in nerve tissue. The different clinical types based on symptoms correspond to the presence of a variety of mutations in several different proteins including transthyretin (PREALBUMIN); APOLIPOPROTEIN A-I; and GELSOLIN.

Associated genes (1):
- F26E4.7 (FAS1 domain-containing protein): implicated via orthology, IEA based on TGFBI (Hsa)

Further genes annotated to more specific terms (3):
gsnl-1, R09H10.3, ZK697.8

Identifier: DOID:9001512
Synonyms: Amyloid Neuropathy Type 1; Appalachian Type Familial Amyloid Polyneuropathy; British Type Amyloid Polyneuropathy; familial amyloid neuropathies; Familial Amyloid Neuropathy, Andrade Type; Familial Amyloid Polyneuropathies
Parent terms: is a Nervous System Heredodegenerative Disorders; is a Familial Amyloidosis; is a Amyloid Neuropathies
Child terms with annotated genes: hereditary systemic amyloidosis 1 (2); lattice corneal dystrophy (1)
